Organism: Homo sapiens
Source: DSigDB
Evidence: text mining of abstracts

Genes named with it (189):
- DLD: PMID 24708979, 23994786, 22016788, 21264496, 21627404, 22999971
- HPD: PMID 20002319, 20434216, 22802702, 20688956, 21983418, 22047141
- CSF2RA: PMID 24058477, 21182845, 20024580, 21447999, 23756399, 21836072
- NELFCD: PMID 21899549, 21393231, 22019416, 21630251, 20881184, 22244481
- CYP2B6: PMID 22938512, 20433892, 19968237, 20211249, 23266608, 21397009
- POLD4: PMID 20875459, 19553037, 23932941, 23441482, 21635550, 23283965
- NR3C2 (nuclear receptor subfamily 3 group C member 2): PMID 20228414, 20370608, 19648480, 22808030, 22808030, 21229609
- CYP2C8: PMID 23387274, 20405857, 22523293, 20634294, 21222608, 21222608
- NFKB2: PMID 23871616, 23504249, 20812283, 20353766, 20740350, 24184051
- IGFBP1 (insulin like growth factor binding protein 1): PMID 22013497, 21674569, 20139168, 21730259, 22843358, 22843358
- IFNG: PMID 22330085, 20812283, 20446898, 21640818, 21554869, 20136448
- AKR1B1: PMID 24735436, 22019845, 23614016, 23318471, 21056653, 19784549
- ACO1: PMID 23102218, 21385310, 22966982, 21691752, 22781167, 23761047
- SETD2: PMID 23610397, 23611775, 24623277, 25031727, 22365960, 22450315
- TP53: PMID 24260774, 19863348, 20712406, 23708100, 23919724, 23819990
- CFB: PMID 24704511, 23993571, 20211248, 24739930, 24140532, 24015563
- ROS1: PMID 22407398, 21597211, 23671003, 22067147, 20623373, 24964137
- TCOF1: PMID 23682427, 21087144, 22564407, 22210444, 22772478, 20564349
- CYREN: PMID 22117132, 23678877, 23127990, 22514312, 22665726, 24923195
- MAPK3 (mitogen-activated protein kinase 3): PMID 21960664, 21665374, 21571322, 23441482, 23247634, 24669951
- NDUFA5: PMID 21454533, 24597749, 21503990, 23457298, 21545835, 20345278
- LDHA: PMID 22153874, 22845014, 23862422, 22508054, 20645828, 19950221
- EGFR: PMID 21830212, 20700416, 22966991, 22222162, 22532027, 21708247
- NFKB1: PMID 19656913, 19943243, 20653235, 20470909, 20740350, 20606253
- SGSM3 (small G protein signaling modulator 3): PMID 19553037, 21665374, 20720177, 22164328, 22001386, 22634165
- GSTK1: PMID 22010856, 21541989, 22131016, 24466748, 24713287, 24275557
- ICAM1: PMID 23974213, 20579750, 20579750, 24270134, 22811752, 22814745
- AGTR1: PMID 24336962, 23824088, 19625761, 21729002, 22442695, 23485486
- GLI2: PMID 21138372, 20586113, 22584829, 24664431, 21734629, 22009315
- CASP3: PMID 19747415, 24991304, 21939459, 24924976, 20031172, 22529703
- ANG: PMID 21084672, 22205609, 20720177, 22210751, 22322977, 20656887
- AWAT2: PMID 20345278, 23899606, 23782921, 24880896, 22291659, 22588062
- TRAPPC9: PMID 20194292, 22837021, 23043982, 22465178, 22888847, 20019674
- SLC26A1: PMID 20970406, 20405857, 24874653, 21873460, 21156818, 21156818
- CXXC1: PMID 22974008, 20814198, 21117892, 23754513, 22493887, 20504883
- PRDX5: PMID 21693179, 22824861, 21903264, 24416465, 24672551, 24441683
- PPARG: PMID 22612323, 22205609, 23954470, 19914377, 23874564, 23022608
- SERPINB2: PMID 21411480, 21411480, 23104422, 22803604, 24141169, 19625761
- GPX1: PMID 21544513, 23649652, 22433608, 23983338, 21061463, 20158387
- NFE2L1: PMID 22982624, 21464822, 21464822, 22293404, 21911054, 22003111
- APP: PMID 22485176, 22622822, 22790929, 19782061, 19782061, 22486171
- CAV3: PMID 21761200, 21761200, 22593444, 22593444, 21515682, 21515682
- HEBP1: PMID 21544513, 23395678, 20405857, 21873460, 22949501, 21545836
- GCH1: PMID 25020700, 22315282, 21982896, 19957214, 23402822, 25020410
- NOX5: PMID 20648216, 20028137, 22291013, 21551343, 22182486, 22511941
- ARG2: PMID 20511413, 21860589, 23295407, 22288373, 24903103, 24903103
- FN1: PMID 21411480, 21840692, 21642499, 20682584, 23991414, 24226420
- CXCR1 (C-X-C motif chemokine receptor 1): PMID 22162148, 22032647, 21045076, 22745844, 21121666, 21857250
- WDTC1: PMID 21179368, 19891527, 19409964, 22522801, 22856135, 21664911
- REXO1L1P: PMID 20589735, 22586906, 21339980, 22745071, 20486846, 21716624
- POTEF: PMID 21729875, 19671062, 20109525, 20203215, 23261430, 21576984
- PRDX2: PMID 21630593, 19863348, 23580200, 22367629, 22089089, 21446164
- BCL2L1: PMID 22342343, 23958426, 21410437, 24304591, 24586632, 23453926
- MPO: PMID 24039294, 20417587, 23483045, 20457162, 23969852, 22940389
- UCP2: PMID 20490313, 23068098, 23151243, 21712825, 23819990, 23819990
- DDR2: PMID 20466728, 25066121, 19553037, 21712825, 24623277, 20493945
- FPR1: PMID 23629449, 23629449, 20536188, 22822375, 24388689, 23276447
- HBB: PMID 21445797, 23429181, 22240895, 20519375, 24002011, 22650227
- MEOX2: PMID 20691112, 22896039, 20370608, 24013762, 20413786, 21295135
- PTGS1: PMID 21237261, 22578329, 22700821, 21262224, 20799369, 22212448
- XDH: PMID 23870255, 21318303, 22244168, 20570646, 19828843, 25053055
- F3: PMID 21086243, 24064206, 24036104, 20528578, 20440247, 22989353
- BCL2: PMID 23316476, 24525001, 24708979, 23235461, 19616831, 20367277
- RNASEH2A: PMID 20081110, 21563797, 21563797, 22406316, 19656913, 20736062
- CBL: PMID 22466808, 23335007, 22776133, 20298676, 22500511, 21745193
- IRF6: PMID 20836891, 21734629, 21877148, 24274545, 21376769, 20812283
- ACE2: PMID 21124322, 24877125, 22750422, 23160880, 24728465, 24161906
- TNF: PMID 20518655, 24512764, 23861563, 22085824, 22548959, 23436740
- PLXNA3: PMID 21615743, 24236492, 21600275, 22168264, 23499081, 20676927
- NOXA1: PMID 24008014, 20230789, 20230789, 20454568, 22144277, 23957209
- CDKN2A: PMID 21054932, 20164154, 20007804, 21108731, 20715507, 23410942
- ST3GAL4: PMID 25050255, 20924670, 22784284, 21063899, 23841645, 24302627
- ALOX5: PMID 24226420, 24226420, 22652242, 20117233, 20117233, 21658022
- RAC1 (Rac family small GTPase 1): PMID 23316476, 23792701, 21372211, 21458562, 23357556, 22365606
- CYCS (cytochrome c, somatic): PMID 21513692, 22411528, 23455484, 23455484, 23455484, 19828843
- VCAM1: PMID 20145655, 24146950, 24860943, 20876216, 20876216, 22291917
- FAM20C: PMID 22407398, 22455351, 21194205, 22139901, 22299536, 24024751
- IFNA1: PMID 21072055, 22087174, 22291688, 23185575, 21826531, 23697506
- MTG1: PMID 20708377, 21439941, 24644242, 21982896, 21997226, 21967515
- ISYNA1 (inositol-3-phosphate synthase 1): PMID 20828608, 21186270, 22100833, 20056909, 23441482, 22508065
- NCF1: PMID 23772366, 23688784, 21210848, 21923742, 23002436, 22075471
- TRIM27: PMID 24791594, 24791594, 23276447, 23139859, 23562731, 22089089
- SHBG: PMID 23249827, 23685754, 23799981, 24318673, 19843095, 24365592
- PRDX1: PMID 20379702, 20002190, 24009865, 22458250, 21098483, 22432737
- MTR: PMID 22073221, 23761047, 21757921, 22934745, 22665726, 21704706
- EREG: PMID 22863547, 24161442, 23791091, 22765927, 21203620, 21420303
- MAPK14: PMID 21755013, 24465521, 22330043, 22359684, 20505675, 20110125
- AATF: PMID 22642537, 22642537, 20850955, 21627404, 20736023, 23107705
- SOD3: PMID 21156216, 21931865, 21635891, 24512907, 20008675, 21266105
- CYBB: PMID 22973021, 20145655, 20838228, 21530614, 21084672, 21372211
- BDNF-AS (BDNF antisense RNA): PMID 20303389, 24726403, 21210848, 21910904, 21749374, 22442695
- IDE: PMID 23235461, 20638473, 22814384, 25020397, 23506735, 24685625
- HMGB1: PMID 21395369, 20214507, 20016404, 21640818, 19931227, 19968973
- SELL (selectin L): PMID 22564240, 23324884, 21821620, 24069041, 23319734, 23319734
- LNPEP: PMID 23603692, 19900747, 21851862, 22960216, 24843217, 22401584
- RYR1: PMID 20471964, 20471964, 20643651, 20643651, 25057336, 23247505
- ACHE: PMID 23749158, 22898235, 20617547, 23956625, 21696302, 24580816
- DUOX2: PMID 24281902, 21367720, 22872691, 20123724, 21114906, 22622498
- TXN: PMID 20081110, 20399087, 22275523, 23305039, 22330043, 22966805
- DHFR: PMID 24135141, 23707606, 24863258, 22194624, 19823181, 22509822
- CASP9: PMID 22174665, 23529623, 23494753, 23618922, 23069381, 22157011
- PRRT2: PMID 20946622, 22156677, 20164675, 23974215, 20038746, 22675339
- SLC25A20: PMID 23240562, 24739681, 21486770, 22485176, 20609565, 21604694
- LEP (leptin): PMID 23932941, 24042086, 24528254, 23078520, 22307865, 22863535
- HSD17B6: PMID 23641059, 24715724, 24771559, 23790103, 21393237, 20849377
- REEP5 (receptor accessory protein 5): PMID 24175558, 20109525, 24552404, 22082048, 20493824, 22532027
- KNG1: PMID 20567501, 22776133, 20042654, 21983453, 22214836, 19923382
- F9: PMID 19891527, 22981831, 21958130, 24833903, 21557714, 22226889
- OCLN: PMID 20170644, 21433052, 22766232, 22710394, 21257729, 19674747
- PTEN: PMID 21856911, 22072715, 23989801, 22940494, 24084726, 23861911
- KDR: PMID 21605479, 21830125, 19874890, 19874890, 20422004, 22727844
- AURKB: PMID 23416055, 21960664, 22522801, 22001386, 20653236, 22131854
- INS: PMID 20828608, 21151885, 20109233, 21556035, 20607489, 24561577
- NLRP1: PMID 21151885, 19040422, 22063193, 24868543, 22470108, 21884795
- ACKR5: PMID 22472631, 22472631, 21210848, 20644943, 23152914, 24772177
- RHO: PMID 21983042, 22411528, 24991304, 22366296, 22205609, 20363911
- SOD1: PMID 22079668, 21182471, 25020841, 21888395, 23102214, 23755475
- PON2: PMID 20530481, 20530481, 22814745, 21297574, 20537330, 21157395
- SLC17A5: PMID 24713287, 19640693, 20529963, 24868543, 24708543, 21394192
- TAOK1: PMID 23454417, 22940617, 24338528, 23108096, 24274545, 24101667
- TFAM: PMID 21716149, 20430825, 22982624, 21464822, 24858368, 23050972
- UBL4A: PMID 22649311, 23979009, 24625456, 21212270, 21212270, 19819434
- IL1B: PMID 20472068, 20470909, 23086551, 20564349, 20354351, 20045061
- EDN1: PMID 20690982, 22815806, 22815806, 20363848, 20363848, 21384777
- STAT3: PMID 21537169, 23932941, 19925559, 22829072, 20156552, 21515682
- ATP8A2: PMID 24124554, 22561706, 20223891, 22318488, 20382831, 23531539
- LYZ: PMID 20688170, 20206273, 21658452, 23178500, 22528501, 21306107
- DHDDS: PMID 21716149, 20086129, 20109177, 22850809, 24441864, 22781821
- PGP: PMID 19874561, 20796252, 20155942, 20837134, 24083712, 23733180
- CSF2: PMID 21226712, 24726768, 20523069, 21851385, 23730995, 23730995
- ALB (albumin): PMID 20878200, 21372211, 20015941, 20160610, 22032903, 24197701
- ACE: PMID 22405909, 23956656, 21382372, 21593435, 22759951, 20156432
- TLR4: PMID 24657730, 24657730, 22809036, 21513697, 21513697, 20472611
- IL2: PMID 23069887, 20668216, 21922142, 24140968, 25049724, 20354351
- IL10: PMID 23711849, 21923742, 23865518, 23876747, 21723314, 22563732
- IL4: PMID 21851385, 25049724, 23185575, 19849716, 20659322, 24073824
- TLR2: PMID 23253353, 20875459, 24270134, 21923742, 19845797, 19845797
- ROCK1: PMID 19897743, 19897743, 24742984, 20430256, 20204742, 24903103
- GJA1 (gap junction protein alpha 1): PMID 20367259, 22101013, 20170426, 24434643, 21398600, 21398600
- SIRT1: PMID 22455351, 23335007, 20026081, 22015446, 22465803, 21813271
- NCF2: PMID 22952707, 22075471, 21551343, 20203215, 20346917, 22978048
- PARK7: PMID 20671441, 21300143, 22983063, 21796667, 21796667, 20800516
- DIANPH: PMID 20015941, 21429968, 24720258, 20045460, 20123087, 22015446
- SIRT3: PMID 24194516, 23886445, 20129246, 23919724, 22016654, 24448804
- ITGB2: PMID 23974213, 22564240, 22079877, 22634165, 23324884, 21676472
- COX8C: PMID 24725588, 23994786, 23766558, 23766558, 23766558, 20696495
- SOD2: PMID 23727323, 21128732, 22834911, 24146173, 22796328, 22062629
- IL6: PMID 24327098, 24167363, 21086243, 24373962, 21357946, 22341818
- CCL4L2: PMID 20886881, 24434545, 20526041, 20716298, 20407081, 20237791
- ABCA1: PMID 21960664, 21563797, 21635550, 21635550, 23283965, 24735361
- CDT1: PMID 24888926, 23867903, 23867903, 21869731, 21869731, 21869731
- CASP8: PMID 23239672, 20487203, 20145726, 23764148, 23494753, 22394505
- TAS2R62P: PMID 20171157, 24382840, 22205609, 22205609, 21828103, 22622822
- AGT: PMID 20378166, 21342705, 22062629, 21645369, 21084672, 23747290
- APEX1: PMID 22495636, 22262564, 22262564, 20413182, 23127521, 22419741
- GFAP: PMID 20109233, 22617403, 24070732, 20335612, 20335612, 20107169
- CEBPZ: PMID 23489187, 22033153, 22441669, 24434119, 22708890, 22708890
- MTOR: PMID 24782649, 21702979, 22672579, 21544240, 23298947, 20947350
- PDXP (pyridoxal phosphatase): PMID 22449407, 20566356, 20355033, 21531372, 20080171, 23198948
- HMOX1: PMID 21062970, 22195275, 20700416, 22164328, 24553174, 24669951
- CBX8: PMID 24099680, 23876231, 24922645, 21056653, 22493435, 22493435
- MAOB (monoamine oxidase B): PMID 23079521, 22900927, 21132298, 23701542, 23673214, 21642436
- TYR: PMID 23465719, 21658452, 24278573, 23194745, 23201320, 20036746
- CYGB: PMID 23289296, 22097806, 20721950, 22360372, 21983453, 22207195
- HSPA4: PMID 24950414, 22975440, 20582429, 20591469, 22413817, 22447502
- PHETA1: PMID 19925559, 23956625, 22889371, 20060930, 20060930, 23845766
- VEGFA (vascular endothelial growth factor A): PMID 20945397, 21864053, 21760797, 24219141, 24124189, 22647483
- NOX4 (NADPH oxidase 4): PMID 22896039, 24205282, 24759683, 21411480, 20038746, 20413786
- ING1: PMID 22872691, 23922763, 21349977, 20712414, 23579616, 20480235
- PNPLA3: PMID 23335007, 21602470, 21114366, 23078520, 22359684, 19823181
- PDSS2: PMID 23714779, 20461356, 20461356, 24080278, 21637291, 21637291
- IL27: PMID 23657641, 23830400, 23867289, 20038749, 20038749, 23769874
- NOS3: PMID 19487986, 21114366, 22262308, 25016313, 23989801, 24595307
- SLC7A1: PMID 22787586, 23254439, 20689778, 24315386, 25050356, 20528748
- PPARGC1A: PMID 22982624, 22500511, 21464822, 21128112, 21911054, 24204994
- PTK2B: PMID 25066121, 24850868, 21372211, 21316977, 21435455, 22814384
- MMP2: PMID 20479714, 20479714, 23271813, 21917342, 24649947, 20543091
- HIF1A: PMID 23610397, 25031727, 20036231, 22365960, 23007390, 19874890
- THBS1: PMID 23253706, 24644242, 24644242, 24511121, 23087362, 23087362
- MT-CYB: PMID 23864711, 20516051, 24598074, 23542447, 24009094, 23418307
- APRT: PMID 20554537, 21550339, 22207730, 22463793, 22509822, 24401123
- EPHB2: PMID 23752925, 24316039, 24358134, 22648276, 20357031, 19883629
- PARP2: PMID 22122466, 20156552, 22923475, 24634002, 22492663, 22319564
- OPTN: PMID 21457777, 24373962, 21755013, 22366414, 21745193, 22622498
- MMP9: PMID 21433052, 23253706, 23253706, 21575602, 21575602, 20543091
- DECR1: PMID 22981224, 20171157, 20875459, 21931865, 21182169, 22204319
- TSC1: PMID 20712406, 20129246, 22016654, 24922645, 22940494, 24585974
- NONO (non-POU domain containing octamer binding): PMID 23220213, 23220213, 23220213, 23344781, 23002436, 24621806
- CYBA: PMID 22396743, 22396743, 22747689, 22357521, 20392440, 23755540

Compound: Superoxide
